Gene set: Serine-threonine/tyrosine-protein kinase, catalytic domain
Species: Caenorhabditis elegans
Database: WormEnrichr library InterPro Domains 2019
Set type: genes whose proteins contain a domain or belong to a family

Genes (61):
- egl-15 (Myoblast growth factor receptor egl-15;receptor protein-tyrosine kinase)
- gcy-15 (Receptor-type guanylate cyclase gcy-15)
- gcy-21 (Receptor-type guanylate cyclase gcy-21)
- gcy-9 (Receptor-type guanylate cyclase gcy-9)
- kin-32 (Inactive tyrosine-protein kinase kin-32)
- frk-1 (Fer-related kinase 1)
- daf-2 (Insulin-like receptor subunit beta;Protein kinase domain-containing protein;receptor protein-tyrosine kinase)
- vab-1 (Ephrin receptor 1)
- gcy-29 (Receptor-type guanylate cyclase gcy-29)
- ksr-2 (Kinase suppressor of Ras B)
- ksr-1 (Kinase suppressor of Ras A)
- gcy-12 (Receptor-type guanylate cyclase gcy-12)
- gcy-27 (Receptor-type guanylate cyclase gcy-27)
- cam-1 (Tyrosine-protein kinase receptor cam-1)
- ddr-2 (Discoidin domain-containing receptor tyrosine kinase B)
- ver-2 (pseudo)
- gcy-1 (Receptor-type guanylate cyclase gcy-1)
- kin-15 (Receptor-like tyrosine-protein kinase kin-15;receptor protein-tyrosine kinase)
- src-1 (Tyrosine protein-kinase src-1)
- gcy-14 (Receptor-type guanylate cyclase gcy-14)
- gcy-8 (Receptor-type guanylate cyclase gcy-8)
- gcy-17 (Receptor-type guanylate cyclase gcy-17)
- ver-4 (Tyrosine-protein kinase receptor ver-4)
- old-1 (Tyrosine-protein kinase receptor old-1)
- ver-3 (Tyrosine-protein kinase receptor ver-3)
- gcy-20 (Receptor-type guanylate cyclase gcy-20)
- mom-4 (Mitogen-activated protein kinase kinase kinase mom-4)
- lin-18 (Inactive tyrosine-protein kinase RYK)
- gcy-23 (Receptor-type guanylate cyclase gcy-23)
- gcy-25 (Receptor-type guanylate cyclase gcy-25)
- rol-3 (Protein roller-3)
- gcy-13 (Receptor-type guanylate cyclase gcy-13)
- daf-1 (Cell surface receptor daf-1)
- gcy-6 (Receptor-type guanylate cyclase gcy-6)
- gcy-11 (Receptor-type guanylate cyclase gcy-11)
- lin-45 (Raf homolog serine/threonine-protein kinase)
- src-2 (Tyrosine protein-kinase src-2)
- svh-2 (Tyrosine-protein kinase receptor svh-2)
- kin-16 (Receptor-like tyrosine-protein kinase kin-16)
- ddr-1 (Discoidin domain-containing receptor A)
- daf-11 (Receptor-type guanylate cyclase daf-11;guanylate cyclase)
- gcy-2 (pseudo)
- mlk-1 (Mitogen-activated protein kinase kinase kinase mlk-1)
- ark-1 (Ack-related non-receptor tyrosine kinase)
- scd-2 (ALK tyrosine kinase receptor homolog scd-2)
- gcy-18 (Receptor-type guanylate cyclase gcy-18)
- ver-1 (Protein ver-1)
- pat-4 (Integrin-linked protein kinase homolog pat-4)
- mes-1 (Protein mes-1)
- sid-3 (Tyrosine-protein kinase sid-3)
- nipi-4 (Protein nipi-4)
- dlk-1 (Mitogen-activated protein kinase kinase kinase dlk-1)
- gcy-28 (Receptor-type guanylate cyclase gcy-28)
- csk-1 (Serine-threonine/tyrosine-protein kinase catalytic domain-containing protein;Tyrosine-protein kinase csk-1)
- gcy-5 (Receptor-type guanylate cyclase gcy-5)
- let-23 (Receptor tyrosine-protein kinase let-23;receptor protein-tyrosine kinase)
- gcy-3 (Guanylate cyclase;Receptor-type guanylate cyclase gcy-3)
- spe-8 (Spermatocyte protein spe-8)
- gcy-22 (Receptor-type guanylate cyclase gcy-22)
- gcy-4 (Receptor-type guanylate cyclase gcy-4)
- abl-1 (F-actin binding domain-containing protein;Tyrosine-protein kinase;Tyrosine-protein kinase abl-1)
